GOBP_REGULATION_OF_CD4_POSITIVE_ALPHA_BETA_T_CELL_ACTIVATION
Homo sapiens, MSigDB 2026.2.Hs, GO biological process

regulation of CD4-positive, alpha-beta T cell activation

Exact source: GO:2000514

Members (70):
- AGER (advanced glycosylation end-product specific receptor)
- ANXA1 (annexin A1)
- AP3B1 (adaptor related protein complex 3 subunit beta 1)
- ARG2 (arginase 2)
- ASCL2 (achaete-scute family bHLH transcription factor 2)
- BATF (basic leucine zipper ATF-like transcription factor)
- BRD2 (bromodomain containing 2)
- BRD4 (bromodomain containing 4)
- CBFB (core-binding factor subunit beta)
- CCL19 (C-C motif chemokine ligand 19)
- CD160 (CD160 molecule)
- CD274 (CD274 molecule)
- CD55 (CD55 molecule (Cromer blood group))
- CD69 (CD69 molecule)
- CD80 (CD80 molecule)
- CD81 (CD81 molecule)
- CD86 (CD86 molecule)
- EP300 (EP300 lysine acetyltransferase)
- FOXP3 (forkhead box P3)
- GPR65 (G protein-coupled receptor 65)
- HLA-DRA (major histocompatibility complex, class II, DR alpha)
- HLA-DRB1 (major histocompatibility complex, class II, DR beta 1)
- HLA-DRB3 (major histocompatibility complex, class II, DR beta 3)
- HMGB1 (high mobility group box 1)
- IL12B (interleukin 12B)
- IL12RB1 (interleukin 12 receptor subunit beta 1)
- IL18 (interleukin 18)
- IL2 (interleukin 2)
- IL23A (interleukin 23 subunit alpha)
- IL23R (interleukin 23 receptor)
- IL27 (interleukin 27)
- IRF4 (interferon regulatory factor 4)
- JAK3 (Janus kinase 3)
- JUNB (JunB proto-oncogene, AP-1 transcription factor subunit)
- KCNK18 (potassium two pore domain channel subfamily K member 18)
- KLHL25 (kelch like family member 25)
- LGALS1 (galectin 1)
- LGALS9 (galectin 9)
- LGALS9B (galectin 9B)
- LGALS9C (galectin 9C)
- LOXL3 (lysyl oxidase like 3)
- MALT1 (MALT1 paracaspase)
- MIR21 (microRNA 21)
- NCKAP1L (NCK associated protein 1 like)
- NFKBID (NFKB inhibitor delta)
- NFKBIZ (NFKB inhibitor zeta)
- NLRP3 (NLR family pyrin domain containing 3)
- OPA1 (OPA1 mitochondrial dynamin like GTPase)
- PRKCQ (protein kinase C theta)
- PRKCZ (protein kinase C zeta)
- RARA (retinoic acid receptor alpha)
- RC3H1 (ring finger and CCCH-type domains 1)
- RC3H2 (ring finger and CCCH-type domains 2)
- RUNX1 (RUNX family transcription factor 1)
- RUNX3 (RUNX family transcription factor 3)
- SH3RF1 (SH3 domain containing ring finger 1)
- SMAD7 (SMAD family member 7)
- SOCS1 (suppressor of cytokine signaling 1)
- SOCS5 (suppressor of cytokine signaling 5)
- STAT5A (signal transducer and activator of transcription 5A)
- TARM1 (T cell-interacting, activating receptor on myeloid cells 1)
- TBX21 (T-box transcription factor 21)
- TGFBR2 (transforming growth factor beta receptor 2)
- TNFSF18 (TNF superfamily member 18)
- TNFSF4 (TNF superfamily member 4)
- TWSG1 (twisted gastrulation BMP signaling modulator 1)
- VSIR (V-set immunoregulatory receptor)
- XCL1 (X-C motif chemokine ligand 1)
- ZBTB7B (zinc finger and BTB domain containing 7B)
- ZC3H12A (zinc finger CCCH-type containing 12A)
